Set: SNAPC4
Species: Homo sapiens
Database: Harmonizome dataset Pathway Commons Protein-Protein Interactions
Description: small nuclear RNA activating complex, polypeptide 4, 190kDa.  (NCBI Entrez Gene Database, 6621)
Link: http://www.ncbi.nlm.nih.gov/gene/6621
Set type: interacting protein
Association: protein-protein associations from low-throughput or high-throughput protein-protein interaction data
Measurement: association by data aggregation

Genes (513):
ABCF1, ABCF3, ACTB, ACTL6A, ACTR1A, ACTR2, ADNP, AFG2A, AGPS, AHNAK, AKAP8, ANAPC1, ANAPC2, ANAPC7, ANLN, ANXA11, ANXA7, AP1B1, ARCN1, ARFIP1, ARGLU1, ARHGEF1, ARHGEF2, ARID1A, ATG16L1,
ATG5, AURKB, BAZ1A, BCAS2, BCLAF1, BID, BRD2, BRD4, BRD7, BRD8, BRF2, BTAF1, BUB1, BUB1B, BUB3, BZW1, CAPG, CAPZA1, CARD10, CCNB1, CCT2, CCT3, CCT4, CCT5, CCT6A,
CCT7, CCT8, CDC16, CDC20, CDC23, CDC27, CDC5L, CDC73, CDK9, CDKN2AIP, CHD1L, CHD8, CHEK1, CHERP, CKAP5, CLASP1, CLINT1, CNOT1, CNOT10, CNOT12, CNOT3, COPA, COPB1, COPB2, COPG1,
COPG2, COPS5, CPSF2, CPSF3, CPSF7, CSE1L, CSTF3, CTNNA1, CTNND1, CUL1, CWC15, DCTN2, DDB1, DDX17, DDX19A, DDX19B, DDX39A, DDX39B, DDX3X, DDX41, DDX42, DDX47, DDX5, DDX6, DEPDC7,
DIAPH1, DIDO1, DMAP1, DNAJA1, DNM1L, DNM2, DOCK5, DOCK8, DRG1, DSP, DTYMK, DYNC1H1, DYNC1LI1, DYNC1LI2, ECT2, EDC4, EEF1A1, EFTUD2, EHD1, EHD4, EHMT1, EIF2B4, EIF2D, EIF2S3, EIF3B,
EIF3G, EIF3I, EIF4A1, EIF4A2, EIF4A3, EIF4G2, EIF5B, ELAVL1, ELF2, ELP1, ENAH, EPB41L3, EPPK1, EPS8L2, ERAL1, ERCC1, ERCC6L, ETF1, ETV6, EWSR1, EXOC2, EXOC4, EXOC5, EXOC7, EXOSC10,
FAF1, FANCD2, FANCI, FASN, FEN1, FERMT1, FHOD1, FUS, GAN, GAPDH, GATAD2A, GCN1, GEMIN4, GEMIN6, GMPS, GNAS, GNB3, GOLGB1, GPS2, GSDME, GTF2I, GTF3C2, GTF3C5, GTPBP1, GULP1,
HAUS7, HBS1L, HDAC1, HDAC2, HDLBP, HELLS, HIC2, HIP1R, HIRA, HLTF, HNRNPA2B1, HNRNPC, HNRNPD, HNRNPF, HNRNPH1, HNRNPK, HNRNPM, HNRNPU, HSP90AA1, HSP90AB1, HSP90B1, HSPA12A, HSPA5, HSPA6, HSPA8,
HSPB1, HSPD1, HUWE1, ILF2, INTS1, INTS3, INTS6, INTS8, IPO5, IPO7, IPO9, IQGAP1, ITPK1, KANSL1, KDM1A, KHDRBS1, KIF11, KIF21A, KIF2C, KIF4A, KNL1, KPNA2, KPNB1, LAS1L, LENG9,
LIMS1, LMNA, LMO7, LRRC1, LRRC40, LRWD1, MACF1, MAD1L1, MAGEE2, MAP2K4, MAP2K7, MAP7, MAPK6, MARK2, MATR3, MDN1, MED12, MED12L, MED16, MED4, MELK, MPP2, MRE11, MSH2, MSH6,
MTA2, MTA3, MTREX, MVP, MYBBP1A, MYH9, MYO15B, NACC1, NAT10, NBN, NCAPD2, NCAPH, NCOR1, NDC80, NELFB, NF1, NFKB2, NIBAN2, NIPBL, NONO, NPM1, NRG1, NSF, NSUN5, NUDC,
NUDT21, NUF2, NUP107, NUP155, NUP93, ORC2, ORC3, OXSR1, PAK4, PARP1, PARVA, PARVB, PCBP1, PCBP2, PCNT, PDLIM7, PELO, PFKM, PFKP, PHGDH, PICALM, PKN2, PLEC, PLK1, PLRG1,
PNN, POLD1, POLR1C, POLR3D, POLR3E, POU2F1, PPFIA1, PPM1D, PPP1CA, PPP2R1A, PRCC, PRKDC, PRP4K, PRPF19, PRPF3, PRPF6, PRPF8, PSMC1, PSMC2, PSMC3, PSMC4, PSMC5, PSMC6, PSMD1, PSMD11,
PSMD12, PSMD13, PSMD2, PSMD3, PSTPIP2, PTBP1, PTBP2, PTBP3, PUM1, RACGAP1, RAD18, RAD50, RALY, RANBP2, RANGAP1, RAVER1, RBBP4, RBBP5, RBBP7, RBM17, RBM39, RBM4, RBM45, RBM7, RBMX,
RCOR1, RFC2, RFC3, RFC4, RFC5, RFX1, RFX5, RIF1, RNF130, RNF17, RNF32-DT, ROCK2, RPL13, RPL22, RPL24, RPL31, RPLP0, RPS13, RPS6KA4, RPS6KB2, RTCB, RUVBL1, RUVBL2, RXRB, SART1,
SCAF8, SCRIB, SCYL2, SEC23A, SEC24C, SEH1L, SENP3, SEPTIN9, SETX, SF3A1, SF3A2, SF3A3, SF3B1, SF3B2, SF3B3, SFI1, SFPQ, SHC1, SHROOM3, SIN3A, SMARCA5, SMARCAD1, SMARCB1, SMARCC1, SMARCC2,
SMARCD1, SMARCE1, SMC1A, SMC2, SMC3, SMC4, SMCHD1, SMN2, SNAPC1, SNAPC2, SNAPC5, SNRNP200, SNRNP40, SNRNP70, SNRPA, SNRPA1, SNRPD1, SNRPD3, SNRPE, SNW1, SNX12, SNX2, SPEN, SPTAN1, SPTBN1,
SREK1, SRP54, SRP68, SRP72, SRRM1, SRSF1, SRSF4, SRSF7, SSUH2, STAB1, STAG2, STAT3, STK24, SUGT1, SUMO1, SUPT16H, SYMPK, TAF10, TAF15, TAF5L, TANC2, TARDBP, TBL1XR1, TBP, TCP1,
THAP1, THRAP3, TIAL1, TLN1, TLN2, TMOD3, TMPO, TNFAIP2, TNPO1, TPR, TPX2, TRAP1, TRIM21, TRIM28, TRIP13, TRMT1L, TRRAP, TRUB1, TSG101, TUBA1C, TUBA4A, TUBB, TUBB4B, TUBG1, TUBGCP2,
TUBGCP3, TUBGCP4, TWF1, U2AF1, U2AF2, U2SURP, UBA5, UBC, UBE2M, UBE2N, UBE2S, UBL4A, UBN1, UCHL5, UMPS, UNC45A, UPF1, UPF2, USO1, USP10, USP24, USP39, VIM, VPS33A, VPS33B,
VPS36, VPS51, WDR18, WDR33, WRNIP1, XPO5, XRN2, YEATS4, YLPM1, YWHAE, ZBTB7C, ZC3HC1, ZNF638
